# congenital muscular dystrophy-dystroglycanopathy type A10

Organism: Danio rerio
Source: Alliance of Genome Resources disease annotations
Evidence codes: IEA electronic annotation

A congenital muscular dystrophy-dystroglycanopathy type A that has material basis in homozygous or compound heterozygous mutation in RXYLT1 on 12q14.2.

Associated genes (1):
- rxylt1 (ribitol xylosyltransferase 1): implicated via orthology, IEA based on RXYLT1 (Hsa)

Identifier: DOID:0111239
Synonyms: Congenital muscular dystrophy-dystroglycanopathy with brain and eye anomalies, type A10; MDDGA10; Muscular Dystrophy-Dystroglycanopathy (congenital with brain and eye anomalies), Type A, 10
Parent terms: is a congenital muscular dystrophy-dystroglycanopathy type A
